brachydactyly type B2
Homo sapiens, Alliance of Genome Resources disease annotations

A brachydactyly characterized by hypoplasia/aplasia of distal phalanges, distal symphalangism, fusion of carpal/tarsal bones, and partial cutaneous syndactyly that has material basis in mutations in the NOG gene on chromosome 17q22.

Identifier: DOID:0110975
Synonyms: BDB2
Parent terms: is a brachydactyly; is a genetic disease
Evidence codes: IAGP association of genotype and phenotype

Associated genes (1):
- NOG (noggin): implicated, IAGP PMID:17668388; IAGP

Shown not to apply (1):
- NOG : not implicated, IAGP PMID:22529972
